urinary system disorder
Homo sapiens, GenCC gene-disease validity submissions

Identifier: MONDO:0002118

Genes (1):
- TRPV5 (transient receptor potential cation channel subfamily V member 5): limited (autosomal recessive, PanelApp Australia) PMID:14679186 PMID:38528055
